Lung - Mast cells (cell type enriched in tissue)
Homo sapiens, Human Protein Atlas

Genes (17):
CADPS, CALB2, CDK15, CPA3, CRLF2, ENPP3, GCSAML, HDC, HPGDS, KIT, MS4A2, NTRK1, RGS13, SIGLEC6, SLC18A2, TPSAB1, TPSB2
